Transcription factor: ZNF440 (zinc finger protein 440)
Species: Homo sapiens
Database: ChEA3 tissue library, innate immunity
Content: genes co-expressed with the factor in samples of this tissue

Co-expressed genes (300):
NOS1, OPRD1, PLPP2, DENND2C, RP11-307A17.2, SEC14L6, ZNF383, PKD1L2, CFAP221, ZNF493, RP11-111M22.2, KIR3DX1, LRRC74B, ZNF829, FBXL18, FAM221A, EFCAB3, HYKK, ZNF850, CATSPERG, FUT1, PLIN5, GCNT3, HSD17B2, FOXL2NB,
TOGARAM2, KLRD1, MCF2L2, GALR1, CLEC3A, ACSBG1, MRPS17P1, SPINK9, WTIP, GPLD1, MEIOC, SPIRE2, GYG2P1, CYB5R5, GADL1, KIF6, ZNF490, ADGRF1, RASSF6, MGAT4C, ZNF442, POLN, ZNF665, C4orf36, FAM228B,
EML6, RASEF, CA5B, AP002962.1, EYS, ZNF891, SLC25A16, HERC2P8, CYP3A5, MYO15A, PDE4C, TMEM116, SACK1F, NANOG, USHBP1, LRRC2, PGM5P2, ASPA, SCRG1, ZNF716, CFAP97D1, RDH16, MIXL1, CCDC169, ELAPOR1,
CDKL5, MOBP, SLC9A4, ZNF774, ADGRD2, TRIM72, ARHGAP28, HERC2P5, AC008132.13, ZNF788P, RP11-749H20.3, RHD, C2orf81, TCF23, TPD52L1, FGF13, MYO3B, ZNF321P, GREB1, SLC35D4, C4BPB, MANSC1, CYP1A2, POTEI, CFAP69,
ZNF844, CLDN4, ABO, MMS22L, KCNV1, TSPAN10, LYRM7, IYD, PPP1R13L, PCDHB1, ZNF486, GABPB2, PTPN3, ZNF585B, EFCAB6, EFCAB12, TFAP4, ZBTB8B, CCDC122, ZBTB8A, SAG, CCDC125, EFCAB11, MYLK3, CTD-2554C21.2,
C8orf34, SLC27A5, RPS6KA5, ZNF527, GNRHR2, CTCFL, SLC1A6, CA5A, RP5-994D16.11, ZNF835, SERPINA10, UNC13C, METTL8, RP11-586D19.1, RP11-153I24.5, TRAPPC3L, ABRAXAS1, HTN1, ALG14, CFAP74, CRX, OR7D2, RP11-583F2.1, NXNL2, AARD,
CHST6, TRIM73, ATP10B, ZNF426, FAM153B, AL023875.1, SLCO1A2, GSTO2, WFDC1, ZNF765, ZYG11A, SLC28A2, PDE6A, PDE11A, RP11-154D6.2, NPFFR1, ZNF843, MYH7B, SLC19A4P, TMEM212, ZNF396, PLA2R1, LYPD5, ADIPOQ, RP11-124L9.2,
C12orf60, DNAJC22, DMAC2L, KCNE4, SCLY, FBXO15, C6orf141, DDX50P1, CFAP92, ADAM32, GTF2IRD2, ZFP42, XPNPEP3, GRM6, POTEC, CDH7, CYP4F3, ZNF793, ZNF70, HTN3, PROM2, KCNJ6, SULT1B1, ZNF347, MTO1,
IRAK1BP1, ASB3, TYRO3, EFCAB5, AC073065.3, KCNJ14, AC008686.1, SLC2A11, C6orf132, ZNF273, NWD1, PGBD4, CCDC171, SPATA6L, TPRXL, WDPCP, ANKRD36BP2, EPPIN, ATP1A4, SMIM31, FBXO48, ZNF519, CTD-2521M24.4, MYCBPAP, HINFP,
ZNF483, NEK5, CTD-2026D20.3, SLC35E3, CCNB3P1, GDPGP1, TMEM192, KCNA7, MSANTD1, HNRNPA1P54, CCDC158, ERCC4, SHROOM4, BCL2L15, COL28A1, ETFBKMT, TMEM213, SLC35A3, OLA1P3, ANKRD30B, CFAP54, LCLAT1, ABCA9, WDR31, GLIPR1L2,
TMC7, ADAMTSL3, ZNF26, SFXN2, KIAA2012, CYP4F8, ZC3H11D, CYP27C1, LRRC74BNL, DAND5, AKR1B15, PTCHD1, TRIM58, SMAD2, MORN3, MOGAT3, GPR83, USP8, GGT6, RP11-402K9.1, ZNF439, PPIAL4G, WDR93, TAF8, PCDH11X,
TMPRSS4, ZIK1P1, SLC36A2, PUS7L, ABHD1, UNC80, RPAP2, SPTLC3, DEPDC4, SPP2, ZNF225, DRC8, ZNF826P, AC156455.2, AC008072.1, ANKS4B, DLEU1, TMEM78, POU2AF1, PDZD7, REXO1L1P, TRPM6, NPAP1, CNKSR3, ZNF471
